Factor: LARP7 (La ribonucleoprotein 7, transcriptional regulator)
Species: Homo sapiens
Database: ChIP-Atlas target genes
Method: ChIP-seq peaks within 1 kb of the transcription start site, averaged over public experiments; at most 1,000 genes are listed

Genes ranked by mean peak score (1000):
GSTA4, PROSER1, NHLRC3, MT2A, SLC30A1, MT1X, ZNG1E, TMEM248, ZNG1C, POLR2J3, THOC3, SMIM8, RBM28, BRPF1, SEC22B, CALCOCO1, PPME1, C2CD3, SAAL1, NDUFA8, MORN5, LMTK2, CNBP, FITM2, NUF2,
PGBD2, SMN2, SMN1, VPS8, SMIM30, RLIG1, EFR3A, KLHL20, NBPF1, ANKRD46, PHF3, PITRM1, DNAJC25-GNG10, DNAJC25, ASCC3, SSBP1, IFT56, MYLIP, LOC100287896, RPL5, IFT70A, ZNG1F, RAB18, YAE1, FAM227B,
DTWD1, GLO1, ZNF451, KANSL1, CEP78, YTHDC2, INKA2, DDX20, CDC73, ZSCAN22, RABIF, NARS2, FRA10AC1, WASHC4, SUCLG1, TAMM41, RNF141, FBXW2, ZMYM6, CDK5RAP1, CCT2, LTA4H, H4C3, TRIP4, GOSR2,
VTA1, NMBR, NDUFA5, MTF2, GPHRB, TRAF6, RAG1, MRPS31, SF3A1, CCDC157, IFNAR1, CYB5R4, MRPS35, FBXO4, SAR1B, COMMD2, NGLY1, GTPBP10, NUDCD1, DCUN1D5, GRB2, CTNNB1, MRM3, GLOD4, CNIH4,
LRRC37A3, DCP1A, CDC50A, GOSR1, TMOD3, ZNF862, PTPN13, SRPRB, FH, EID1, CMSS1, RBBP5, SUMF2, RIMOC1, RARS1, CASC3, ADPGK, STX16, NUDCD3, ACTR8, KLHL7, ZMAT3, SUMF1, WDR35, ENTPD4,
TTLL4, FEM1C, FBXW11, NDUFC2-KCTD14, NDUFC2, COG6, FIGNL1, GTF2B, TMEM183A, DNAJC24, DCDC1, SDHAF4, NSRP1, NMD3, CRBN, MRS2, ATP6V1B2, MRPS30, LRRC59, DNAJC19, PLAG1, LIPT2, COX6C, CHCHD7, NUP214,
CHMP7, TRMO, HYCC1, POMK, SRSF10, TNKS2, TMEM182, SLC67A2, MKS1, MFSD1, ZNF286A, SCN11A, OXSM, AGGF1, CAAP1, SERP1, PARL, MED9, EIF2A, CEP83, C11orf65, NAT10, AHI1, CSDE1, VAC14,
RGS2, ZNG1A, AHCYL1, KIAA1586, CCDC112, IMPA1, UQCRFS1, PYURF, PIGY, HERC3, ZW10, SLC30A9, WDR48, TSEN15, TSTD3P, STX18, RPAP2, GLMN, PIGF, CRIPT, TBC1D31, PIH1D2, NKAPD1, LSM5, AP1AR,
PRMT9, SLC60A2, LYSMD3, SEC62, ZC3H13, GINS4, RARS2, ORC3, ACSL3, ANGEL1, CPT2, ABLIM1, RPAP3, SHQ1, NOL7, MED21, SNRNP48, YTHDC1, CCDC174, PRPF39, MFF, ZNF622, VPS39, GXYLT1, GNL2,
THUMPD3, DYNC2LI1, MATCAP2, DPY30, WDR74, UBR2, GOT2, DDX19B, CAPN7, TEX10, RINT1, SMAP2, GSTO1, POT1, DNAJB1, NCAPG, ANAPC1, CZIB, SGO2, ALG1, CMTR1, RBM18, MRRF, GPAM, AARS2,
SLMAP, SNX13, LARP4, XPC, LSM3, SLC35B3, TIMM17A, EIF3H, EID2, CALU, BTF3, GTPBP8, ERN1, BDP1, ERCC4, ARL13B, SAYSD1, MFAP3, FAM114A2, TSFM, ATP5MC2, COPS8, ORC5, FAM217B, DTWD2,
DHX36, VCPIP1, NOTCH2NLC, EIF2B3, C8orf44-SGK3, TMEM14A, BBS9, MTIF2, AP3M2, RPL32, HSD17B4, SEC61G, TBCA, MKLN1, PPP1R3D, TUBE1, TRMT10C, NUP205, KHDC4, FAM229B, VPS13B, DPYD, SIRT4, NSMCE3, AMACR,
SPATA7, IL1RAP, DTX2, DHDDS, REXO2, DSE, ZMPSTE24, LRIG2, DLD, RWDD1, OTUD3, EXOC6B, CDC27, STRAP, MANBAL, CMTR2, SIKE1, NDUFS3, KBTBD4, ZDHHC3, EXOSC7, PPIH, ATP6V1C1, PTPN1, WDR33,
PKD2L2, RAB3IP, MTFMT, TRIT1, LOC100289561, ZNF23, TIMM22, HSPE1-MOB4, HSPE1, HSPD1, SEM1, RUVBL1, MYNN, EEFSEC, ZNF529, RFC5, NUP155, CYB561D1, THADA, FYRD1, TRA2B, HEMK2, EIF3E, TMTC3, POLR2C,
CEP290, TNPO1, ASNSD1, ASDURF, TVP23B, PARS2, PELI1, TCTN3, PSMD12, SEC61A1, UHMK1, PSMA4, MKRN2, BET1, MED4, BRAP, ACAD10, APC, ACOX3, WDR47, NCOA4, LRRFIP2, SRP14, POMP, PEX3,
KPNA5, IPO13, ADAT2, GTF2H2C_2, EFTUD2, DNAAF19, FBXO22, WFDC3, GOLGA4, DNTTIP1, CLASP2, PWP1, ICE2, ARFGEF2, NDUFS4, DR1, PCNA, PDE7B, XKR9, STARD4, SERINC3, LACTB2, CLDN12, TTC4, NUP133,
CLK4, LAMTOR5, MOB4, DCAF8, ZNG1B, TASP1, CCDC66, ARHGEF7, CDADC1, TRUB1, RICTOR, ABCD3, GPHRA, OSBPL8, OBI1, UBN2, SEC24B, TTPAL, MPHOSPH6, GSPT1, WDR43, CASD1, ACTR5, MAGOHB, CCDC169-SOHLH2,
CCDC169, RPF2, KLHL12, MMADHC, GMCL1, DUS2, DDX28, LRIF1, TSPYL4, GLG1, FAM91A1, C9orf85, ABHD17B, LIFR, AVL9, TRNT1, PRRC2B, DPY19L4, RWDD2A, PGM3, PDRG1, ATG4C, SNX30, XYLB, LONP2,
FANK1, ABCC11, SPCS3, INTS12, GSTCD, FAN1, INTS2, ZNF586, TAF5, ECHDC1, PDCD7, KIAA1958, HSDL2-AS1, PSIP1, H4C12, SPTLC1, CEP350, CEP192, NOTCH2NLA, DAB1, TRIAP1, TMEM260, RPS6, RPS27L, RALGAPB,
MARS2, FBXO3, POLG2, HSF2, FANCD2, EIF3M, KBTBD6, P3H1, CTBS, ATR, SCPEP1, RC3H1, SF3A3, MALSU1, SRSF11, PHC3, CCNL1, CALM2, MRPL21, IGHMBP2, DDX23, BORCS5, RNF121, LOC100133315, FAM3C,
NRF1, VPS25, RAB14, GSN, FAM133B, NRBF2, MRPL48, DBR1, AKIRIN1, SNX14, MAP3K13, AARSD1, PNPT1, LIN7C, GDAP1, COMMD6, ALDH9A1, EXO1, AGL, SNX2, FAM120B, INVS, ERP44, TTC13, SULT6B1,
NDUFA12, GTF2H2C, COX18, CEBPZOS, YKT6, RANBP2, ARL8B, GUF1, SKAP2, HDAC1, CAT, ATF7-NPFF, ATF7, RNF8, CD164, ACER3, TNFRSF21, SPG11, PDXDC1, OMA1, SESN1, RSU1, CDK8, FAHD2B, TTC21B,
TOMM7, TATDN3, STAMBP, NSL1, SLC30A5, MOCS2, PIP4P2, MTMR2, ITFG2, EID2B, SEC11A, LEO1, GARS1, ROPN1L, COQ2, ADAR, UQCC1, SREK1IP1, CWC27, CCDC90B, ATXN7L2, LRCH3, GPATCH3, SMIM12, MMAA,
PRPF38B, OSTC, ZSWIM7, TTC19, RPL6, POM121C, TFAM, PPA2, LUC7L, CHORDC1, API5, ACBD3, PRPF4, EIF2S2, CDC26, FAABTP, FAM53C, COMMD10, CDC25C, SERF1B, SERF1A, PRCC, MIA3, EBNA1BP2, CFAP57,
ZNF721, PIGG, NUDC, MINPP1, CALCOCO2, HMGB1, RPUSD4, SIRAL1, NECAP2, NDUFB4, NCOA3, SELENOH, DIP2B, SNX16, PRKAR1A, KDM4D, CWC15, MON2, HM13, AOPEP, SNRPE, PTS, MTCH2, TAF2, NFYC,
CHCHD2, ACIN1, RWDD3, DCAF10, OSTM1, DDX19A, CNIH1, COPS3, BTBD1, WASHC5, PARK7, NSMCE2, TMEM170A, BTRC, BCKDHB, AK2, UBE2D1, ZSCAN21, YEATS4, FANCI, ACTL6A, WDR45B, TSEN2, DHX40, HACL1,
BTD, ANO6, MRPL39, HERC1, AKAP9, VWA8, SLC25A32, PRRC1, PCOTH, MIPEP, LRRC8A, KYAT1, DCAF13, CYRIB, BMS1, CNEP1R1, ZNF133, MOCS3, DPM1, TIGD2, PDCD11, IP6K1, ATP5MK, ZNF326, TTLL11,
FBXO42, SND1, PEX7, AHCYL2, ZDHHC6, XRRA1, VTI1A, SPCS2, KCTD13, DUS4L-BCAP29, DUS4L, COG5, MSRB2, EBAG9, DNAJC11, C7orf25, UGGT2, RAB21, PAK1, TOMM5, TNFAIP8, TAF3, RPL37A, KMT2A, MRPS14,
METAP1, ZSCAN30, TUT4, CSNK2A1, ADPRS, SLC25A3, PSMB2, PON2, NUP42, USP15, MESD, GAN, COMMD1, TMEM106B, RACGAP1, UFL1, RPS3, RPS29, PNP, TES, LCMT2, CFAP418, ATP5F1E, MAPDA, AATF,
UBAP1, HNRNPLL, CRY2, ATG10, NT5DC1, HEATR5A, UBTD1, NSFL1C, MMS19, APMAP, UQCRQ, PDCD6IP, GDF9, TTBK2, PSME3, KCTD2, ATP5PD, FASTKD4, EXOSC9, ANP32E, GOPC, CALM1, C8orf33, TRMT11, NPAS4,
LRRC57, HAUS2, PREPL, GEMIN6, CCT4, CAMKMT, UBE2E1, STMP1, METTL2B, HSBP1, THUMPD1, RRAS2, VAMP1, UTP23, UCHL3, SFSWAP, NEMF, ZNF248, EIF4G2, SRSF7, H2BC18, NME1-NME2, NME1, FKTN, ATP11B,
LZTR1, DDI2, UBA2, CCNH, SF3B5, HACE1, FAM174A, BAG2, YTHDF3, NBN, PTPDC1, PIGK, PHAF1, MRPS5, HDAC4, DDX1, ARL6IP1, ZBTB26, SELENOT, PPP4R2, ERRFI1, SRA1, ABCA3, UROS, STK38L,
MACROH2A1, KIDINS220, BCCIP, ZCCHC9, STAU1, FARSB, ZNF638, SMIM10L1, PRH1-TAS2R14, PCNX4, MTAP, KAT7, ALG14, CIMIP6, VPS41, PINX1, TRMT44, TMX4, SPIN2B, TUFT1, SGSM3, CKS2, TRIM4, RPL22L1, FNIP1,
C1D, PSMD1, OS9, CUL1, ABI1, THAP5, DNAJB9, CMAS, ATP5MC3, SETX, SEL1L, PSMF1, HPS5, GTF2H1, DCTN4, COA6, B2M, RIOK2, DRG2, SLC25A24, CBFA2T2, TATDN1, STXBP3, NDUFB9, COPS7B,
SKP2, MMUT, LMBRD2, H4C11, CENPQ, ZSCAN32, ZNF174, TUBD1, RPS6KB1, HMGCR, ARIH1, EEF1AKMT1, COPB1, WDR36, GRPEL1, CTR9, CEP68, TIPARP, SARAF, PAK1IP1, OSBPL9, DHRS4L2, C6orf52, SMIM26, POLR1F,
ATP8A1, EXT1, MTBP, MRPL13, TARS3, SFPQ, RAD51AP1, MTRR, SLC71A1, FASTKD3, FERRY3, MRPL16, LRPPRC, ITPR1, GLCE, AFG1L, SKIC8, SMC5, MRPL42, CRB1, NPL, EIF2D, VPS33A, ICE1, CALD1,
C16orf46, DBT, CCS, CCDC87, BICD1, NDUFAF5, MFN1, ESF1, UBE4A, THYN1, SPDYE14, SPDYE10, SLC36A1, RBM8A, GMNN, ACAD9, ACAD8, SACM1L, RSPRY1, RBAK-RBAKDN, RBAK, PSME3IP1, MARCHF7, APTX, SLC25A46,
JAGN1, IMMP1L, ELP4, ADK, USPL1, TRIM16, CHCHD3, CCDC59, RPL37, NOB1, MTRF1, MRPL40, HIRA, DLG2, C12orf43, PSMD6, CAPZA2, AGK, SPG21, SLC3A2, NUP93, HMGCS1, SUCO, FBH1, ANKRD16,
RNF149, PDE6D, MKNK1, GPN2, XPR1, TMEM71, GAPVD1, MRPL19, TSG101, MBTPS2, DYNLL1, ANKRD36, NDFIP1, MAGOH, ARL1, SNAPC3, PHB1, OPA1, IFT52, IDH3A, SMAD4, YWHAB, THG1L, PCMTD2, AMZ2,
UBQLN1, SH3YL1, TIGAR, SPTLC2, PSMA5, MRPS15, EXOSC2, EMSY, ADAM10, ZAR1L, WDR11, TM2D1, STXBP4, RPS7, COX11, CCNC, BRCA2, SYS1, SLF2, RCBTB2, OTULIN, KICS2, TMBIM6, ORC4, MBD5
